# cell morphogenesis involved in neuron differentiation

Organism: Canis lupus familiaris
Source: Gene Ontology annotations
Aspect: biological process
Evidence codes: IBA biological aspect of ancestor; IEA electronic annotation; ISS sequence or structural similarity

The process in which the structures of a neuron are generated and organized. This process occurs while the initially relatively unspecialized cell is acquiring the specialized features of a neuron.

Genes annotated directly (4):
- TAOK2 (TAO kinase 2): involved in, IEA
- OPHN1 (oligophrenin 1): involved in, IEA
- RB1 (RB transcriptional corepressor 1): involved in, IEA
- UNK (unk zinc finger): involved in, IEA; ISS; IBA

Further genes annotated to more specific terms (222):
A0A8I3NQL9, A0A8I3Q597, A0A8I3RV69, A0A8I3RVQ1, A0A8I3S159, A0A8I3S197, ABITRAM, ACTBL2, ACTG1, ACTL8, AFG3L2, ALCAM, APLP1, APLP2, APP, ARHGAP35, ARHGEF25, ARK2C, B4GALT5, BDNF, BOC, BRSK1, BSG, BTBD3, C12orf57,
C9orf72, CDC42, CDHR1, CDK5, CDK5R1, CELSR1, CELSR2, CELSR3, CFAP418, CHN1, CHRNA7, CLRN2, CNTN1, CNTN2, CNTN3, CNTN4, CNTN5, CNTN6, COBL, CSF1R, CTNNA2, CTNND2, CYFIP2, DAG1, DCC,
DCDC2, DOCK10, DOCK7, DRAXIN, DSCAM, DSCAML1, EDN1, EDNRA, EFNA1, EFNA2, EFNA3, EFNA4, EFNA5, EFNB1, EFNB2, EFNB3, ENAH, EPHA1, EPHA10, EPHA2, EPHA3, EPHA4, EPHA5, EPHA7, EPHA8,
EPHB1, EPHB2, EPHB3, EPHB4, EPHB6, FAT4, FLRT3, FOXB1, FZD3, GAP43, GDNF, HMCN1, IGFALS, ISL1, ISL2, KALRN, KIFBP, LAMA1, LAMA2, LAMA3, LAMB1, LAMB2, LAMB3, LAMB4, LAMC1,
LAMC2, LAMC3, LGI1, LHX1, LOC119881742, LRTM2, MAP1A, MAP1B, MAP1S, MAP2, MAP6, MAPK8IP2, MDGA1, MDGA2, MUSK, MYCBP2, MYO3B, MYOT, NEFH, NELL2, NEO1, NFASC, NFIB, NOTCH1, NOTCH2,
NPR2, NPTN, NPTX1, NRCAM, NRP1, NRP2, NTN1, NTN3, NTN4, NTN5, NTNG1, NTNG2, NTRK1, OTX2, PALLD, PDZD7, PHACTR1, PITPNA, PLPPR4, PLS1, PLXNA3, PLXNA4, PPP1R8, PRICKLE1, PTK7,
PTPRH, PTPRJ, PTPRO, RAB10, RAB3A, RAB8A, RAC1, RIC1, ROBO1, ROBO4, RYK, SCN11A, SDK2, SEMA3A, SEMA3B, SEMA3C, SEMA3D, SEMA3E, SEMA3F, SEMA3G, SEMA4A, SEMA4B, SEMA4C, SEMA4D, SEMA4F,
SEMA4G, SEMA5A, SEMA5B, SEMA6A, SEMA6B, SEMA6C, SEMA6D, SEMA7A, SHANK1, SHANK3, SLIT1, SLIT2, SLIT3, SLITRK1, SLITRK2, SLITRK3, SLITRK4, SLITRK5, SLITRK6, SMN, SMO, SPAST, SPEGNB, SPG11, SSNA1,
STK11, SZT2, TENM2, TENM3, TENM4, TMEM106B, TPRN, TRIM46, TRIO, TUBB3, ULK1, ULK2, UNC5A, UNC5B, UNC5C, UNC5D, USH1C, VASP, WHRN, WNT5A, ZDHHC17, ZNF365

Identifier: GO:0048667
Synonyms: neuron morphogenesis involved in differentiation
Parent terms: is a cell morphogenesis; part of neuron development
Child terms with annotated genes: auditory receptor cell morphogenesis (7); axonogenesis (199); photoreceptor cell morphogenesis (2); dendrite morphogenesis (19); vestibular receptor cell morphogenesis (1)
